phosphatidic acid binding
Homo sapiens, Gene Ontology annotations

Binding to phosphatidic acid, any of a class of glycerol phosphate in which both the remaining hydroxyl groups of the glycerol moiety are esterified with fatty acids.

Identifier: GO:0070300
Synonyms: phosphatidate binding
Parent terms: is a phospholipid binding; is a anion binding
Aspect: molecular function
Evidence codes: IBA biological aspect of ancestor; IDA direct assay; IEA electronic annotation; ISS sequence or structural similarity

Genes annotated directly (25):
- DEPTOR (DEP domain containing MTOR interacting protein): enables, IDA PMID:25936805; IDA PMID:33865870
- PLTP (phospholipid transfer protein): enables, IDA (part of phospholipid transport) PMID:9132017
- NRGN (neurogranin): enables, IEA
- OPA1 (OPA1 mitochondrial dynamin like GTPase): enables, IDA PMID:20185555
- MARK1 (microtubule affinity regulating kinase 1): enables, IDA PMID:21145462
- GRAMD1B (GRAM domain containing 1B): enables, ISS
- RAPGEF2 (Rap guanine nucleotide exchange factor 2): enables, IDA PMID:22797597; IEA
- RAPGEF6 (Rap guanine nucleotide exchange factor 6): enables, IDA PMID:22797597; IEA
- COMMD1 (copper metabolism domain containing 1): enables, IDA PMID:18940794
- SESTD1 (SEC14 and spectrin domain containing 1): enables, IDA PMID:20164195
- GSDMD (gasdermin D): enables, ISS; IEA
- PACSIN2 (protein kinase C and casein kinase substrate in neurons 2): enables, IDA PMID:23596323
- PITPNC1 (phosphatidylinositol transfer protein cytoplasmic 1): enables, IDA PMID:22822086
- CIDEA (cell death inducing DFFA like effector a): enables, ISS; IEA
- ATP13A2 (ATPase cation transporting 13A2): enables, IDA PMID:26134396
- PLEKHN1 (pleckstrin homology domain containing N1): enables, IDA PMID:18191643; IBA
- UQCC3 (ubiquinol-cytochrome c reductase complex assembly factor 3): enables, IDA PMID:25605331
- CIDEC (cell death inducing DFFA like effector c): enables, ISS
- NME3 (NME/NM23 nucleoside diphosphate kinase 3): enables, IDA PMID:37584589
- MAPKAP1 (MAPK associated protein 1): enables, IDA PMID:17303383
- PITPNM1 (phosphatidylinositol transfer protein membrane associated 1): enables, IDA PMID:22822086
- JPH2 (junctophilin 2): enables, IDA PMID:24001019
- SMPD3 (sphingomyelin phosphodiesterase 3): enables, ISS; IEA
- CIDEB (cell death inducing DFFA like effector b): enables, IEA
- MICALL1 (MICAL like 1): enables, IDA PMID:23596323
